Organism: Arabidopsis thaliana
Source: AGRIS AtRegNet (part 6 of 6)

DAP-seq targets, PMID 27203113, continued:
AT5G58090, AT1G37035, AT1G25300, AT3G28855, AT1G33709, B ALPHA, MIR169l, GAS41, AT4G25260, CPK7, AT2G11462, AT5G17460, AT5G10455, AT2G37900, UCNL, AT2G06070, CLPR1, AT2G24280, AT4G16630, CLE41, AT2G07190, AT5G11080, PMDH1, MIR162a, AT3G55940,
AT4G39720, AT5G64420, CYP706A6, AT4G13400, HIPP21, AT5G20580, AT1G72920, AT1G09500, TCP3, AT1G42680, SPA4, XTH24, RHA3A, AT5G60460, MAKR5, AT5G42223, RAB28, AT2G26270, KLCR2, ATH1, AT1G03320, AT1G04480, EMB1135, AT3G23740, AT2G03740,
KNAT4, HK2, AT4G09690, AT3G25400, AT1G31250, AT4G10300, STP4, AT3G44717, PIF3, AT2G16680, AT4G16670, IAR4, AT2G43880, DGK7, PRX52, AT4G22513, ATHSP22.0, MYB99, AT4G19300, RSL4, AT3G28157, AT3G26140, AT2G02690, CLA1, AT1G02040,
AT1G63960, AT1G44160, OXP1, CIPK4, chr31, AT1G75970, Fes1C, AT3G55430, AT1G04040, CRLK2, AT5G55860, GLR3.5, AT1G61097, PFA-DSP2, IAMT1, AT1G47930, AT1G27190, BG5, AT5G46300, PATL2, AT4G01730, AT3G28530, GPAT6, DAF1, AT5G28468,
AT5G04060, AT2G37070, AT5G38310, AT1G61667, ATMYC1, AT4G26210, AT2G05087, AT2G47830, AT3G11402, AGL16, PIN3, TRFL6, AT3G42621, AT5G65950, NRPB12, AT4G07890, AT4G04315, NIP5;1, AT5G33306, RRS1, TOC159, AT3G13560, AT3G59415, AT3G05858, CYSD2,
AT2G47670, AT1G74205, TOR1, AT3G48275, AT2G32710, AT1G68240, CIL, AT2G03500, AT1G69485, EDA12, AT2G25530, COR27, AT5G17410, SEC, GHS1, AT3G46270, AT2G37120, AT1G71460, GASA4, MOM, GAMT2, AT5G38070, AT2G07540, WIH2, IAA28,
CLE22, AT2G44065, AT3G04840, AT2G41130, AT3G44050, AT4G18380, HCC1, UBQ1, AT2G44200, PSK5, AT3G29260, AT2G17150, AT4G21660, AT4G26220, AT1G36890, AGL6, AT1G60820, AT5G59470, AT5G35240, RABA1f, ARI9, AT5G06540, DOF2, AT5G23400, AT1G23350,
AT1G60890, SERAT3;2, AT2G40820, AT3G29515, AT2G13590, HPT1, UTR1, RAC2, SOB3, RPL18AA, AT1G70000, MIR172e, ENODL9, AT5G48710, AT2G24735, GSTT2, AT1G04425, AT5G48900, BBX31, ARK2, AT4G05575, AT2G46630, MIR395e, AT5G14500, AT2G01800,
AT2G41910, TPS10, AT5G43180, GP ALPHA 1, RVE2, AT5G27889, CVL1, AT2G31850, AT4G31510, RBP47C', AT2G46900, AT2G38465, AGL17, AT4G38760, AT1G67250, AT3G56480, AT1G67750, AT4G07800, WAVE5, NHX8, AT4G13992, AT1G22490, AT1G43171, AT4G12820, AT3G02070,
AT4G29950, AT1G18530, EDA32, AT4G31640, SFH3, PRA1.G2, AT5G23360, KING1, AT3G01310, AT2G03980, AT2G44430, AT3G17080, AT1G13670, iqd33, PTB1, AT2G43800, IQD28, AT5G62830, AT2G12390, PLA2-DELTA, AT5G50780, AT5G50450, AT2G05370, AT4G04880, AT3G06620,
AT1G61910, ACS8, NTL, AT1G67120, SMG7, AGD6, AT4G07935, AT3G30867, CSLC5, AT5G27606, AT2G40240, CA1, OASC, LPR1, SUVH3, AT5G15660, AT1G80610, AT4G35080, NOL, AT2G17060, AT5G14330, OTS2, AT1G15240, AT2G46662, CHR18,
AT5G28280, AAE13, SARK, AT2G33520, AT5G27750, AT3G17430, AT1G69590, AT5G49120, AT1G47625, AT4G11670, MIR413, AT3G13190, AT1G58025, AT3G42316, AT3G20430, AT1G80890, PAO2, AT2G01060, AT2G14110, AT5G25280, AT4G26980, MTA, AT1G35840, AT5G58410, AT5G66740,
A/N-InvB, AT3G33109, ZML2, AT4G08430, AT5G18230, AT3G30733, AT2G28590, AT5G62770, AT1G69360, AT3G25610, AT5G01470, AT4G14819, AT1G56130, AT5G55140, TRM5, CIP111, AT4G24140, AT1G27250, AT1G04290, AT3G17290, AT4G11380, AT4G30320, FMA, AT5G57730, ABCC8,
AT5G19070, AT2G21045, BOB1, AT3G48900, AOC3, MAG1, SNAP30, AT5G15022, AT5G28056, AT1G61670, AT4G05160, AT4G02715, AT1G20220, RGF8, AT1G29730, AT4G11655, AT3G43750, AT2G28970, U3D, AT1G45030, SADHU2-1, AT3G09670, AT3G22020, AT1G09050, MYB55,
KOR2, AT4G24973, AT2G10820, AT3G14240, HB20, GIL1, KUP3, AT5G10760, AT1G22190, AT4G25610, AT4G03120, GAPCP-1, GTG2, AT4G26550, STH, ORP4A, AT1G70782, AT3G15935, AT5G43200, AT3G28956, AT1G05320, SDH8, AT2G19660, AT2G30540, AT2G05810,
AT2G17970, AT4G29930, DJ1A, AT4G13960, AT1G59453, AT4G23580, AT5G67350, AT2G05410, AT4G35500, UBP8, AT1G57777, UGE1, AT4G00920, AT2G26730, AT3G10116, LCR29, AT1G44674, AT5G20800, AT4G16680, NAC028, AT5G20110, AT2G35580, MYBL2, ABCB22, AT5G39471,
ERD4, ML3, EMB3120, TPPE, AT5G07152, AT5G55010, AT5G12220, AT5G18650, VPS35A, AT2G30890, AT3G13010, AT2G14860, E2F3, PHS1, AT3G03920, AT4G02010, AT5G19300, AT3G29620, CID13, AT1G76940, AT5G29054, ECA2, AT5G28515, HSP60, AT4G33390,
AT3G30721, CYP705A5, PUB14, AT2G16530, AT3G42550, AT2G22807, AT5G20885, AT2G37420, AT1G33760, CYP705A30, SPL10, SP1L2, RL4, AT3G49800, AT3G24615, AT1G21590, AT3G50610, AT5G50315, AT1G11700, CESA10, NAC2, AT2G33640, U2.3, AT5G43150, AT3G58920,
AT3G14100, AT5G36903, NTMC2T5.1, AT4G13710, DEAR3, CMPG1, AT4G13970, AT5G45320, AT4G11310, DEAR2, AT1G50650, AT5G45570, AT5G08350, MSS1, AT4G09500, DAN1, AT5G48020, AT2G38510, AT2G19150, AT2G44070, ABCI16, MYC4, MGT7, ABI3, AT4G29630,
AT5G06110, AT4G23340, AT3G51130, AT4G03285, NHX2, AT4G29030, AT2G15440, CIPK12, ROPGAP3, AT3G25210, HB1, AT3G43110, AT3G16230, AT3G22415, AT1G29560, AT2G20515, UPL1, NHO1, AT2G31335, AT1G32140, SPIK, AT5G63020, AT1G17830, UGT76B1, ATRER1A,
AT3G44757, AT1G09820, AT4G28070, AT1G73660, DPB, PELPK2, AT3G17340, AT4G08145, YLS9, CPK30, AT3G59260, TPS8, AT3G57160, GONST3, RS40, PECT1, AT5G03430, AT1G77810, AT5G41620, AT5G48630, RBP-DR1, APL3, AT2G26120, AT3G42535, AT4G11990,
OXS3, AT4G02920, bHLH104, PGIP1, CDPK19, ERF1, BRXL1, AT5G07215, AT1G57670, AT1G64580, AT2G12083, AT4G08692, AT1G58590, AT1G57775, AT2G38410, AT3G18535, CAS1, AT5G56880, AT3G13660, AT4G39020, AT2G23520, AT1G24485, RHS17, AT5G50180, AT4G21363,
AT3G07270, AT2G15271, MC8, AT5G36001, GRV2, AT3G55420, ETR1, ML2, AT5G56570, AT4G00356, TBP1, AT1G74410, AT3G49142, AT1G47940, AT4G25433, AT2G43480, GALT1, AT4G16410, ATZW10, AT1G26930, AT3G03360, AT3G12835, AT5G48060, GR-RBP5, AT1G16250,
AT2G17442, CYCB3;1, AT4G37570, ATATH8, GH9C3, NAC057, RPS10, AT5G28300, AT5G64100, YUC9, AT5G54860, AT2G37130, AT4G29980, AT1G50120, AT4G34810, AT3G02080, XIP1, EDA35, AT1G64561, AT3G60450, AT1G70190, AT3G44070, AT5G32678, AT3G50337, AT3G13672,
NIT3, AT5G56325, AT3G04050, AT5G16590, AT5G14410, SPDS3, AT5G06440, G6PD1, AT1G26799, AT1G22160, RFC3, SRG1, AT5G02890, AT1G20970, AT3G07820, FMO GS-OX1, AT2G44820, FRB1, AT5G56520, CHR1, AT1G37036, AT3G09970, AT5G25625, AT3G51330, AT4G13730,
AT1G35465, DPL1, AT1G57860, AT2G39980, AT1G02620, AT1G13448, DOT2, JMJ14, AT4G33110, AT2G04020, AT1G35614, AT3G46384, SRP2, AT4G38950, AT5G58540, HLS1, LpxB, SBI1, SWEET14, AGP2, WRKY70, AT3G49051, AT1G15620, AT4G31410, AT5G43196,
AGL86, RBP45B, AT5G02050, AT4G16660, AT5G53900, DHS1, AT3G02500, AT3G49150, AT3G25840, EOL1, AT1G11030, AT5G07970, AT3G59730, AT1G53705, ARP4A, ARA6, AT5G37330, AT3G22490, AT3G14970, AT2G01100, AT5G31302, AT3G45810, AT2G06780, TOM20-3, ALG10,
AT2G15720, AT3G48420, AT3G49030, AT1G33910, AT3G11310, AT5G10590, ATN1, AT2G30700, RPT2, AT3G29796, AT1G42924, CPK14, AT4G03010, AT5G16040, AGL99, AT1G20100, AT5G20260, AT1G50603, ABCG11, BGLU2, AT3G62260, APY2, AT1G29650, AT5G35688, AT2G11345,
AT1G35780, AT3G02610, AT3G62529, AT5G13590, AT3G29240, AT3G48131, CCR2, AT3G15670, AT1G10390, AT3G54910, AT1G71760, SAG101, AT2G30660, AT1G61650, MYB37, AT4G05523, EIL2, AT1G06840, MRH6, XTH26, AT2G21210, AT2G16360, AST91, FT, AT1G05070,
AT3G33055, AT2G05803, AT5G34960, SVL3, ROD1, AT5G39630, AT2G44600, AT4G12140, AT1G80630, AT5G02570, AT4G08310, AT4G08136, AT4G23720, NF-YA3, NF-YA9, MIR416, AT2G38240, BZIP25, AT4G11540, AT4G17590, BPM3, AT3G58877, AT3G59660, CLE9, AT3G28918,
AT2G17580, AT1G30340, A/N-InvC, GR-RBP1, FLA5, AT3G45550, AT5G49280, AT1G24350, AT3G44035, AT2G38730, AT2G25190, AT1G67880, AT4G34140, AT1G75388, IQD26, AT1G54010, AT5G12970, AT4G02482, AT2G32210, NS2, AT4G12735, AT3G56275, NET4A, SLP3, AT1G42460,
WOX7, AT2G35920, MEE44, AT4G07740, AT4G18905, PDK, SP1L3, SLK1, AT2G10960, AT1G33785, WRKY18, AT5G60430, BIG, CAP1, BME3, AT1G05790, AT2G40910, AXS1, MOS11, AT5G40960, EMB3123, AT4G03720, AT5G50012, AT1G74240, AT1G16950,
cPT9, HEMA3, DDI1, AT4G08869, AT2G05550, AT5G27470, CKX5, AT5G18840, AT1G24095, AT1G36620, UMAMIT15, AT1G78940, AT3G24840, AT1G74490, AT4G29103, ATTPS6, AT3G28350, AT5G45220, AT1G12100, AT3G31450, AT3G57470, BGLU12, AT5G53840, AT4G16870, AT1G07750,
AT3G42656, PIP5K2, AT3G47140, AT4G20490, GSTU13, ELF6, VIP2, LBD8, AT1G23074, AT4G17098, AT3G49305, AT4G03364, GUS3, AT1G47380, EDA34, CLE44, AT3G53850, LAC5, AT2G10735, AT4G26710, CYP89A5, AT5G03705, PRR2, AT3G23633, AT3G18150,
SOT7, GG1, AT3G60790, RBOH F, AT2G14370, AT1G05310, AT1G53285, AT3G25573, AT4G22320, AT5G42420, AT1G11175, AT3G27050, EXL2, AT1G30945, ARCK1, GATL10, AT2G15100, MBD13, CHX11, AT5G44005, AT1G43997, AT3G31395, AT2G19650, AT3G48370, DAZ1,
UTR2, AT5G03090, AT2G44120, AT1G79630, AT2G22620, CCC1, AT2G25300, AT5G40290, AT4G38350, AT4G07795, ERF13, AT3G17490, NAC061, AT3G51230, HAT22, AT1G53025, AT5G04610, AT3G28705, AT2G43440, AT2G37200, AT1G26950, PHO1, AT4G36430, AT1G48220, AT3G18020,
AT1G80000, AT5G24165, AT2G19340, SCO3, AT5G27280, AT3G46770, AT5G65760, AT2G13851, AT5G29056, AT1G23770, AT5G50090, AT4G30180, GBF2, AT1G28500, NRPD4, AT5G56070, AT3G45095, LCBK1, AT1G62863, AT3G04410, AT2G46150, AT1G80220, AT1G44382, VPS41, PMT5,
AT5G44040, AT3G11060, AT5G39480, AT1G26380, ANK, AT3G03790, AT1G56030, AT5G06350, AT1G47730, AT3G15420, AT1G63200, AHL20, DIN10, SYP23, AT3G57380, AT4G02900, AT2G25780, IRT3, AT4G07939, MIR472, PHT4;1, AT4G18460, AT1G43760, SHR, BBX8,
MPK18, ARO1, AT1G04720, AT3G22275, GH9B18, ERF73, NINJA, AT5G50150, AT2G23900, RRTF1, GATL3, AT4G04600, AT4G40011, AT1G13000, FAP2, MBD3, HMT-1, AT2G35420, AOP2, AT1G17340, AT3G06520, AT2G44304, AT3G42280, UGT71B5, AT4G28300,
AT2G32235, AT2G04515, TRY, AT5G05640, AT3G63510, LTPG2, EDA21, AT2G20970, AT5G13655, AT4G21895, STM, AT4G40042, AT5G49770, AT2G25310, AT5G61970, AT3G23860, AT2G42300, AT2G02110, AT2G38830, AT4G34220, AT1G76700, AT3G45760, emb2742, NANA, AT4G17908,
AT3G28370, BLH1, AT3G44390, AT2G41830, AT3G11773, AT5G37960, AT3G62890, AT1G60010, RGS1, AT1G76270, OVA6, TPR2, AT1G68670, CDL1, FAF2, AT4G17900, AT1G12790, AT1G53410, NF-YB8, AT1G26200, GOS12, MTHFR2, AT1G65940, AT1G32470, GASA3,
AT5G28500, HCF106, ECT2, AT5G54145, AT2G18969, RPS2, POLGAMMA2, MPPalpha, MIR865, ERD10, DHDPS1, PUM1, AT1G62450, AAE18, ATS3, AT2G01372, AT1G27210, AGP24, BB, AT1G17930, AT4G39840, AFO, AT5G20400, AT5G01430, MIF2,
AT2G36724, AT1G32520, RALFL27, WIN1, AT2G41590, AT3G13250, AT1G27300, AT3G32397, AT4G37250, AT2G38950, AT5G49945, AT3G14200, Phox3, AT2G13170, emb2458, MLP168, GA20OX3, BSK6, MYB74, AT1G50000, AT1G54820, AT4G16400, AT1G33855, AT2G12407, AT1G06550,
AT5G41720, AT3G07920, AT5G15265, AT5G53740, HCF136, ESP3, CCP2, AT1G79020, PHT1;5, RWA3, AT1G24735, HB40, RALFL19, AT3G60490, AT3G03240, KAN, CEN2, SLD1, LpxA, FUT6, AT1G51520, ETC1, LCR44, AT4G22592, AT1G20135,
AT1G07690, AT2G41745, AT3G30520, TPS7, AT1G56400, AT2G40116, MBR1, VPS26A, AT2G06660, ACI1, LCBK2, AT2G33255, AT1G13360, AT3G13140, AT1G13570, AT3G07450, AT1G30190, AT5G16300, AT4G10695, AT3G54790, ARP9, AT1G51200, AT2G28480, SZF1, AT3G55646,
RIP1, AT2G02205, OVA4, GDPD4, AT5G03377, AT5G48240, ABCA1, ANT1, AT4G09647, AT5G57080, AT5G34849, AT5G63135, AT5G40690, MLP34, NTRA, NDPK2, AT3G01961, ELF4-L3, ATMS1, AT3G02030, AT5G27095, AT1G68330, SKU5, AT2G30300, RGF5,
AT1G65830, AT3G14820, AT3G26590, NAP1;3, AT3G30819, CUL2, CSN6A, ckl8, AT5G38000, ANAC087, AT4G14330, ABCC13, AT4G14301, ENODL20, AT4G20290, AT5G52770, AT3G31300, AT5G57330, AT5G06380, NAC010, GH9B8, AT3G06145, CASP1, AT3G58720, SERK1,
IDN2, TIP2, PCK1, ADR1, AT1G18382, SERK2, AT4G11680, AT3G10320, AT5G35935, AT4G16610, AT1G23070, AT5G37250, AT3G15460, AT5G44418, AT4G08020, KCS20, AT1G66245, AT5G21535, WR3, AT3G05640, NF-YB7, GalAK, AT1G47460, AT2G14500, SK6,
CRF3, PUB45, NTMC2T6.1, AT5G41970, AT1G41860, PKT4, AT5G05890, AT3G25200, OBP3, CBL, BRM, BT2, AT3G25190, MIR852, BAK1, AT4G23770, AT3G07110, AT5G07475, AT5G13090, GH3.17, IDD7, LCR40, AT5G02700, AT4G14251, AT5G66050,
AT5G01480, HRD, AT2G39960, EXO70C2, RHA1B, AT1G69350, AT5G28970, AT4G38100, AT5G30390, AT1G36490, AT2G03291, AT4G35720, AT2G31930, ATMAK3, AT1G07280, GER3, AT5G22555, LBD22, BFT, AT2G48080, AT2G04680, AT4G36520, AT2G02410, AT1G70480, EMB3144,
RHA2B, AT5G42895, AT1G62085, AT1G43020, AT3G08840, AT1G06149, AT2G38820, LTA2, AT5G52820, AT2G13900, AT5G19920, ALD1, AT5G19830, AT5G01300, AT1G34060, AT2G40050, DEL1, AT2G19120, RR21, AT5G35605, AT3G24100, LBD42, AT2G32885, AT3G17120, AT4G08530,
AT1G74150, CLE2, AT2G27360, AT4G13210, AT2G39725, AT4G27510, MAKR6, AT3G32240, AT2G16580, AT2G10256, AT1G10610, AT3G19680, AT2G10965, AT3G50200, AT3G10930, AT2G12400, AT1G46840, AT4G01580, AT4G21060, NRT2.2, AT5G06190, AT2G42560, ASN3, AT1G29950, AT2G16592,
RBP47A, AT1G19530, AT5G43960, AT2G06822, AtIPCS1, LAG13, AT3G22290, AT3G23320, AT1G14930, AT5G13380, AT3G43352, AT5G28523, AT5G49410, AGO2, AT1G58040, AT1G68585, AT5G39581, HB30, AT3G08620, AT4G33060, AT1G48590, sks18, AT2G15420, LTL1, AT3G28960,
AT3G31630, AT5G42560, AT3G30214, AT4G29580, AT1G18130, FUT2, AT5G03905, AT2G23440, AMY3, AT4G31210, AT3G48200, AHL22, AT4G11790, RALFL24, SUC2, AT2G37600, emb1129, ENODL8, PPX1, AT5G47550, AT3G42054, AT1G28400, AT2G28120, AT2G31740, PDAT,
AT1G18210, AT1G59710, LCR23, AT1G55680, AT5G44065, AT4G35870, CYP86C2, PA200, AT5G38940, NHX6, CAT2, KAN2, GAUT13, AAR3, AT2G44800, ADT4, DIN9, AT1G22950, AT2G14870, AT5G14770, PAKRP1, AT1G36030, AT1G02190, AXR3, AT1G18410,
AT5G18475, AT5G38975, AT4G22305, AT4G08176, AT3G45700, U3B, AT4G32470, AT5G26080, UGT76E1, AT5G46430, AT5G20030, AT2G24696, AT4G15270, AT5G52550, GLR1.3, AT4G05620, CYP86A4, GLR2.7, NF-YB1, EDF3, AT3G14830, AT5G57060, AT4G12050, KRP2, AT3G24180,
AT1G12080, ATHM2, RPS10B, AT5G11470, AT1G33080, AT3G41761, AGD4, AT5G25590, DAR3, AT2G05030, AT2G21480, DYL1, BLH7, TOC120, ZFP3, AT4G08072, ATPXG2, AT1G53980, AT4G19095, KNAT7, SEOa, BGAL11, AT3G06590, AT3G29431, AT4G28260,
SCL28, PGL4, LCR42, ATCRT1, AT1G41850, AT4G13600, PIN8, AT3G27800, AT3G07510, ARF12, AT1G29100, PRA1.F4, HDA7, AT3G57600, AT1G67850, AT1G40078, AT3G61610, AT4G10730, AT5G15845, NIT1, FdC2, AT3G11860, AT3G24130, ZFP8, AT2G06410,
PAP5, AT3G23530, VAP27-1, LARP1c, SGR5, CLPB3, MYB80, AT5G23890, NAI2, AT4G02425, CHX23, ARR4, APR1, NADK3, AT3G26820, AT4G18070, Hop1, AT4G15690, VLN1, XRN3, AT4G06619, AT2G16050, AT4G19740, AT3G60910, AT5G33330,
AT3G23160, AT2G11626, AT5G46390, AT1G61093, AT1G69526, AT1G52470, AT3G20380, AT1G28630, ROC7, VAMP713, AT1G77890, AT1G17970, AT4G20730, AT3G50651, AT4G10460, AT1G77655, AT2G11800, AT1G61095, AT3G10610, AT5G45113, GLOX1, AT5G23760, AT2G06908, AT5G02650, BPC2,
NRPA1, AT3G63020, AT5G22580, AT2G38780, AT2G24530, PLDP1, AT1G09160, ICK5, AT4G39795, AT2G28990, AT3G07540, AT4G18000, AT4G08275, AT5G55050, AT3G43652, ENODL18, GSTU3, AT1G23700, CYP94D2, AT3G06760, MAP70-1, MNS3, AT2G15840, AT3G61260, AT3G48860,
AT5G06750, AT4G06508, GolS4, AT5G50500, AT3G31430, AT4G34320, AT4G18870, NUDX27, AT2G38180, AT1G11730, AT4G09340, AT1G15480, MKK7, ALY1, CXE12, DRT101, GH3.9, AT4G11120, AT4G01533, AT3G01690, TCL2, AT4G16000, AT4G26580, AT2G23100, AT2G10940,
AT3G14172, AT4G04316, PRF1, AT3G25130, AT1G36300, AT3G43826, AT3G23175, AT1G74910, AT1G61710, AT1G45180, AT3G46600, AT4G28650, AT4G06557, AT1G57765, NDL1, AT3G02370, AT5G02920, AT1G67865, MSS3, AT4G11911, ACL5, CESA2, AT5G53640, GC4, AT5G28664,
AT1G29000, ACD32.1, FBH2, AT3G07870, AT2G02830, AT2G04620, AT1G16790, AT2G27320, CRK14, SCRL9, At17.1, AT3G19200, CPK29, AT4G21740, WIP1, AT3G28670, AT2G42720, AT3G08885, AT5G36960, NET3A, AT5G47700, LAC7, AT1G22440, RR23, AT5G41420,
G1, AT1G64850, AT2G36690, cICDH, AT4G15840, ACLB-1, AT1G26976, AT5G52430, AT4G07480, AT1G09130, AT5G58160, AT3G05327, CYP51G1, AT1G27200, UBP17, TCP-1, AT1G62045, AT5G62130, AT1G69660, AT3G07890, FRO8, REV3, AT1G45160, AT5G29029, XLG2,
AT1G29160, TGA3, AT5G51680, AT2G13120, CYP708A1, AT2G46535, AT3G59800, AT3G22723, AT1G22610, AT2G41580, AT5G32900, RLK4, AT1G30430, AT3G62930, AT1G10300, AT4G23870, AT1G19410, FUG1, AT1G22290, SnRK1.3, AT3G59430, AT1G42710, AT5G50990, RAN4, AT3G44980,
AT2G05970, AT4G15420, AT5G51812, RLK902, AT4G18340, MIR172d, AT3G45680, DTA2, PAR2, AT2G03240, CYP76C3, AT3G52480, AT4G01530, AT5G28240, IMPA-4, KUP7, AT5G05570, AT3G43291, ACL, AT1G30760, AT5G28230, AT1G01115, AT3G07185, AT1G28070, AG,
AT3G58730, AT2G32905, CEP3, BOA, AT1G31050, AT1G15030, AT3G04960, AT4G35850, HST, AT3G25090, AT2G14810, AT3G06410, PP2-A14, GGT1, ROXY1, AT2G18180, LGT8, RTFL14, AT4G31060, AT5G38270, AT1G35980, HB17, AT3G33151, AT1G54310, AT1G76360,
AT4G29735, AT1G62760, VAMP727, APA1, AT3G29205, CRK39, WRKY14, AT3G17380, XPO1B, AT2G42920, AT5G17930, APS3, AT1G01260, LACS1, WAK3, TUB2, ACC1, AT5G01320, AT5G66631, AT3G55240, AT1G66710, AT3G60320, AT2G05914, AT3G43980, TH1,
MBR2, AT5G39520, AT5G62560, SUB, AT1G62790, AT5G33415, AT2G40560, AT1G64010, AT5G29890, AT5G45472, AT5G55800, AT2G04865, AT5G20940, AT1G76405, AT5G53144, AT2G19090, AT1G34150, RID3, AT5G35460, AT5G52730, AT4G24290, AT1G33900, AT3G28700, MYB58, AT4G22740,
AT5G36990, DRT112, AT3G13500, GulLO7, AT5G66220, FLK, XYL1, AT2G28510, AT2G05590, HAG2, AT1G23270, AT5G13250, AT1G05805, GL2, AT3G28040, AT5G13200, TTN5, MCM5, AT4G18815, AT4G09940, AT1G30757, AT5G48385, AT3G63360, AAE11, AT1G77660,
AT5G28823, AT5G36160, INT4, AT3G51930, AT1G36745, AT2G35859, ENODL19, AT1G72420, AT5G09755, MRPL11, AT2G35730, AT4G20830, RLT2, AT4G37445, AT1G21528, RR12, PGSIP1, AT1G04680, PYL12, AT5G57887, GTR1, AT3G57070, MUG2, AT2G40260, DCL3,
AT2G22520, MIR169i, NAC045, AT4G03230, AT1G22065, AT3G12981, RABA4C, AT1G35790, AT5G12410, SK 11, KUOX1, AT3G52440, EMB2795, AT5G28253, ZPR3, SWEET1, AT5G45116, ASG8, AT2G19802, TKI1, AT2G31215, EDA10, AT1G47495, AT4G14548, RR2,
AFP2, AT5G44470, AT1G27461, AT2G26520, HMGB3, CNGC8, AT2G36180, EFR, NST-K1, AT2G05786, HKT1, AT5G09830, AT3G17350, FD, AT4G01590, AT4G32620, AT4G13100, APRR2, PRK6, QWRF4, AT5G05530, AT4G22310, AT5G07330, AT3G59750, AT2G44930,
GATA19, AT5G48680, TRA2, CDPK9, AT5G52800, AT1G17960, AT2G32050, TBL32, AT5G33251, IQD1, MGL, HSP93-III, AT5G21940, IDL4, AT5G11810, AT3G60590, AT5G43830, LCR84, AT5G60530, AT5G14970, AT5G64735, AT1G51380, ABCC2, MUR4, AT1G73780,
AT5G32037, AT3G05165, GLR3.6, AT4G03030, WRKY64, AT1G06580, ERCC1, AT1G31850, DAD1, UBC20, TLP-3, AT3G02860, AT1G53366, BRG2, AT5G28773, MKK3, AT3G42130, AT1G74458, AT2G19930, HB32, ARF23, QRT3, AT1G79100, AT5G65300, AT5G12340,
AT5G06043, AT4G22170, AT4G28690, ZCF37, AT5G22850, MAP65-2, SEX4, AT1G64380, GEX1, AT2G22790, PAO1, FAD7, AT5G61950, AT1G26330, AT2G12760, RALFL4, AT4G18570, AT1G67650, GSTF3, AT1G20550, AT1G31690, AT1G73325, AT5G33300, AGL15, WUS,
FAC19, AT5G49665, AT2G04540, AT2G40081, SS4, AT3G10880, AT5G41190, AT5G42310, AT5G35615, GTB1, AT3G13480, RL3, AT4G10630, AT3G20760, PERK5, AT5G14370, LRX3, AT3G51730, IRX9-L, AT4G13000, Tudor1, MIR166f, AT1G23220, AER, RAN1,
ECA4, GLU2, AT4G26990, AT4G20460, CYCD4;1, AT2G27980, PSL4, AT3G24460, AT3G06530, HDG11, AT5G35180, AT5G19880, RLP24, HMGB1, AT3G53010, NET1C, AT2G47570, AT1G47670, AT5G46770, AT4G00305, AT5G28526, AT4G18660, CSLD2, AT1G50020, AT3G23940,
WRKY20, iqd32, TIP3;1, EXPA8, VCL1, AT3G43610, DUR, AT5G28644, AT1G57700, AT5G04320, AT3G24420, GGP1, AT3G04300, AT3G11100, EBF2, AT3G32160, AT5G33428, UGT85A7, AT5G03320, AT3G46240, AT2G15520, PGDH, AT5G45210, AT3G28980, AT1G70250,
AT5G53080, LRB1, NAC6, AT2G38090, AT4G28200, AT5G41050, ABCG25, AT3G14320, AT4G24175, AT5G35680, AT5G17660, RABH1c, ACR8, AT4G32960, LSM3A, AT2G41360, AT3G24535, sks9, AT4G33290, AT5G13485, FD3, AT3G19274, AT2G03140, GSTU26, PIN7,
AT5G32580, C4H, AGL48, AT1G77930, AT1G55210, AT5G46900, AT1G61320, AT4G36550, AT4G01575, RRA1, AT1G22810, AT1G44970, AT3G42970, AT5G48500, KCS1, AT3G57220, AT5G14120, MSL3, AT4G16807, QRT2, AT2G28750, ABCG33, HON5, AT2G15760, AT4G36980,
AT5G05960, ASG5, AT1G60610, AT2G34080, AT4G14780, AT2G42900, ZDS, AT1G10180, AT5G32702, ENODL14, SGR2, AT5G26680, NEK4, AT5G02350, AT2G24255, AT1G54955, XBCP3, ELF4, SAUR36, AT4G28100, AT1G67210, AT3G08980, AT5G30584, AT5G28000, AT1G14910,
AT5G27930, AT3G57170, AT1G51890, AT5G26810, NIA2, AT4G24790, AT3G50808, AT1G61065, AT1G30660, AT1G13195, AT1G73066, CYP89A2, TLP7, AT3G44790, AT4G17690, NRS/ER, AT1G72190, AT4G00985, MYB82, AT5G39785, AT1G56640, AT2G46100, AT5G42965, AT2G01010, AT4G26483,
PIS1, AT4G10680, CH1, PDCB4, AT2G07530, HMA4, AT4G27660, ABCB25, ACS11, AT3G59930, AT5G52901, ELIP2, AT5G45540, IPK1, AL5, AT4G18030, AE7, ABCG3, AT5G04045, ACD1, AT3G61898, ABCB12, AT1G36200, LHY, AT3G06019,
APL, AT5G66580, AT4G07516, SEP4, NHD2, LCR31, AT3G31915, AT1G35900, BGAL7, FIM1, AT1G14640, MLO13, AT1G62660, AT2G34340, AT4G19580, PHI-1, AT4G09890, CLE21, AT5G14390, NAC099, RHM1, AT1G43310, AT4G10390, MSP2, AT2G25760,
AT1G76350, AT5G61330, AT1G16705, AT4G31740, AT3G05990, AT2G18410, AT2G18540, AT5G08695, AT3G04210, MEE59, AT2G33350, AT5G28469, AT3G01980, AT2G42460, HAT9, XIG, CYP71B33, ATK3, AT2G22805, AT3G13898, AT4G11211, AT2G36835, ARLA1D, AT4G35910, MES10,
AT4G12423, AT5G06330, AT1G55530, NST1, AT5G37840, PHYA, AT4G15953, AT5G55770, ACT11, AT5G44770, AT5G40310, TRX1, AT3G51570, AT1G33190, WRKY21, AT1G08940, CCB1, AT1G80133, AT5G42405, IRE1A, AT4G30630, AT1G16960, AT1G76400, AT3G62080, SMO2-2,
AT4G17660, EXT4, AT5G29807, AT5G20310, AT5G23665, ATX1, BBX14, AT3G30848, UPL5, AT4G17440, AT5G60400, AT2G33435, AT5G40040, AT1G63770, FBR12, ACA9, AT3G57400, BPC3, AT5G24230, KT2, AT4G13150, AT3G51280, AT4G31260, AT1G48150, KCS15,
AT1G02305, PAA1, MSBP1, MIR173, AT1G60150, SADHU9-1, AT1G20470, ROP10, AT1G61420, AT2G16560, LOX1, PPR596, AT2G07687, AT1G10650, AT3G49725, ZIF1, AT2G05340, AT3G26742, PIRL3, AT4G08550, GRP14, AT4G27870, FIM5, AT3G21480, AT5G28600,
AT3G26100, AT2G45530, AT1G62150, AT1G12440, AT3G14840, AT4G38120, AT5G33402, AT4G24025, AT3G30708, AT1G04470, ABA2, AT1G33530, RGTA2, AT5G38350, CARB, AT1G10040, PLL4, MEE66, AT5G07310, AT1G30814, AT2G05930, CLV3, AT2G27420, SIP3, AT5G17840,
AT2G43150, AT1G27290, HY5, AT3G43715, AT5G22780, AT5G13140, MIM, AT1G53370, AT3G47210, HAC5, AT3G15010, AT4G09660, ATIM, AT4G32920, BUB3.2, AT4G37690, BEE2, NADP-ME4, SPL11, AT1G33055, CYP96A8, AT1G04030, AT1G70450, BGAL1, AT5G14610,
EXO70A1, AT1G28280, AT4G33770, AT4G07825, AT5G62660, AT1G33600, MAPKKK17, MPK7, PBB2, AT5G23380, AT3G44716, AT4G37240, AT5G53570, AT5G40450, AT5G33075, AT5G25265, AT5G17073, AT4G22960, AT2G37220, AT1G14940, FTSH8, AT5G41350, AT3G42140, AT3G15630, RUP2,
CYP84A4, AT4G26582, AT3G60110, ADK, AT4G26180, NSF, HVA22F, AT4G02160, AT1G56630, MAX2, NPC6, AT3G43500, AT1G79520, AT2G18920, MYB43, RD21A, AT1G13310, AT2G40316, PSAT, AT3G20015, YAK1, AT4G08645, AT4G30470, LCR85, NFU3,
AT4G27415, IBR3, PERK8, APR2, WRNEXO, AT3G30690, BETA-OHASE 2, EBF1, AT4G11876, AT1G77932, PP2C74, PAP18, MYB14, DJ1F, SAUL1, AT1G74840, VPS20.2, AT1G36732, AT3G28540, ENODL21, AT1G10455, DIN11, RUXF, AT1G18290, AT1G66360,
AT1G43675, AT5G35930, AT3G43830, AT5G65660, RALFL12, LBD15, AT5G60710, AT1G77910, AT5G11560, ENT4, SAHH2, AT3G02010, AT1G14970, AT2G13110, MLO9, AT5G19510, WPP3, RGXT3, AT4G05510, AT3G09380, AT5G66180, LINC2, IWS1, SHN1, AT5G04270,
WRKY62, AT1G16022, bZIP19, AT5G29635, AT3G48480, AT4G30600, BAC2, AT5G29720, LP1, AT1G21520, AT5G47020, AT5G50130, MFDX1, AT5G24915, AT5G36190, AT5G23100, AR401, ENDO4, RGLG2, FUT5, AT2G18750, AT4G23390, AT2G17305, SAR1B, AT1G61740,
AT5G60590, AT5G37980, AT4G07524, LCR4, AT2G33180, AT5G56960, AT3G42680

Transcription factor: OBP1 (AT3G50410)
